GO term: negative regulation of chondrocyte differentiation
Species: Bos taurus
Database: Gene Ontology annotations
Description: Any process that stops, prevents, or reduces the frequency, rate or extent of chondrocyte differentiation.
Identifier: GO:0032331
Synonyms: down regulation of chondrocyte differentiation; down-regulation of chondrocyte differentiation; downregulation of chondrocyte differentiation
Parent terms: is a regulation of chondrocyte differentiation; is a negative regulation of cell differentiation; is a negative regulation of cartilage development
Regulates: negatively regulates chondrocyte differentiation
Child terms with annotated genes: negative regulation of chondrocyte development (1)
Aspect: biological process
Evidence codes: IEA electronic annotation

Genes annotated directly: involved in, IEA (8):
ADAMTS12, CCN4, CHADL, EFEMP1, GDF5, GREM1, NKX3-2, SNAI2

Further genes annotated to more specific terms (1):
- RFLNB (refilin B)
